Organism: Homo sapiens
Source: GenCC gene-disease validity submissions

Genes (1):
- MYH10 (myosin heavy chain 10): moderate (autosomal dominant, G2P) PMID:25003005 PMID:25356899

Disease: MYH10-related neurodevelopmental disorder with congenital anomalies
Identifier: MONDO:0700281
